Organism: Mus musculus
Source: TFLink, small- and large-scale evidence (part 3 of 4)

Targets, continued:
Atp5mf, Sympk, Ccdc112, Lin37, U2surp, 4931422A03Rik, Rpl9, Pkm, Shisa6, Stard13, Rnf4, Trpm8, Cd6, Amfr, Or5bh3, Pigo, Ncam1, Wars2, Fgfrl1, Entpd5, Celf6, Mri1, Abcf2, Oplah, Zfp746,
Il4i1, Nsg2, Ccno, Nif3l1, Cops7b, Cast, Zkscan1, Sertm1, Speer1f, Snrnp40, Zhx1, Cyp7b1, Tle6, Ndufs2, Myc, Cth, Amigo1, Snx32, Ndufa10, Havcr1, Them6, Cblb, Dbf4, Atp6v0b, Obi1,
Kcna7, Reg2, Hps4, H2ac6, Pawr, Ext2, Zfp595, Scg5, Spag7, Scimp, Polr2j, Rbm7, Klf13, Mex3c, Wnk1, Ifi206, Lmbrd1, Srfbp1, Rab1a, Sgsm3, Taf9, Psmd5, Lrat, Chaf1a, Cdx1,
Rnf149, Mxd3, Polr3gl, Prxl2a, Cdh7, Pierce2, Acnat1, Trim24, Or1f19, Zfp770, Znrd2, Tmem65, Fbxo28, Zfp580, Nt5m, Rnf169, Tspan18, Nanog, Gm5617, Panx1, Hpf1, Fbxw27, Qrich2, Gas2l1, Brca1,
Ccdc12, Tmem129, Med19, Cntrl, Erg, Rnft1, Wscd1, B3gnt6, Lrig3, Crb2, Usp16, Zp3, Pibf1, Sema4d, Chd4, Shc1, Micall2, Hexd, Lrrk1, Kbtbd11, Cort, Prkacb, Ercc8, Ston2, Slc39a9,
Spef1l, Gbp2, Sumo2, Timm50, Dnaja1, Smap2, Pcbd2, Nod1, Grhpr, Erbin, Myo15a, Cldn4, Prkar1b, Rab4a, Sat1, Zc3h14, Ndufa5, Zfp981, Rrp12, Pip5kl1, Sugt1, Lima1, Dpm2, Vmn2r73, Api5,
Zfp933, Fcgr3, Eif4b, Or6b6, Tarbp2, Ppp2ca, Coro2b, Fbxo40, Ftl1, Slfn9, Eid1, Ccdc174, Mprip, Krt24, Auh, Tmcc1, Eps8l2, Cpe, Sbds, Fhl1, Dhrs7b, Or8b41, Pax8, Cpne1, Pold4,
Rpl19, Hilpda, Or9i1, Phf14, Ipo7, Uhmk1, Zfp729b, Esrrg, Zfpm2, Ap3d1, Cacng2, Isl1, Scoc, Tmem147, Mob3a, Smpd2, Rgs7, Ncf1, Inpp5k, Or2y1f, Gtf3c3, Tank, Rab3d, Cope, Pip5k1a,
Prr15l, Ssu72, Mrgpra6, Or10am5, Zmym6, Adora2b, Ptrh1, Fuz, Dnajc27, Impdh2, Arid5b, Cldn12, Cwc27, Nt5e, Uba5, Tspyl1, Tecpr1, Camk1, Stx18, Hoxc13, Tmem82, Prex2, Arih1, Dguok, Smpd5,
Tmod4, Commd7, Cdk9, Mfsd11, Acp2, Lpp, Ell, Gm9903, Zbtb40, Edc4, Fanca, Arhgef11, Smoc2, Bspry, Ube2j2, Gnat2, Pbld1, Krt12, Bcl3, Trbv29, Dagla, Gins3, Dhx37, Fggy, Atp5f1a,
Ift20, Ppfia2, Mmp11, Cyp27b1, Armcx3, Gorasp2, Nap1l1, Cspp1, Bmp1, Ppp2r2a, Defb11, Heatr5b, Tmem163, Nlrp6, Rnf2, Snap91, Grb14, U2af2, Tle4, Atox1, Avpr1b, Arid2, Mrpl11, Ripply1, Ctnnal1,
Styx, Wrnip1, Hk1, Ogfod2, Gria2, Ap3s2, Cox4i1, Ablim2, Leng1, Sptlc2, Ddx52, Bbs7, Rufy3, Dynlt1, Map4k2, Isg15, Fam133b, Krt2, Atf7ip, Tmub1, Or4a73, Khdrbs1, Mrps27, Cmtm4, Ift52,
Or5d3, Tubb5, B3gnt5, Oga, Gprin1, Cuedc1, Crcp, Kcnd2, Polm, Batf2, Sfxn5, Diras2, Ift74, Anxa9, Tfap2c, Atoh8, Smg6, Pcbp1, Msl3, Med12l, Rnf144a, Tmco1, Mdh2, Zfp455, Bloc1s5,
Zscan21, Atad5, Fitm2, Mfap1b, Zfp622, Rpl13, Clock, Dusp5, Fsbp, Mtf2, Ca11, Ptpn3, Rb1cc1, Rpusd1, Commd3, Pde3b, Capza1, Ybx2, Aifm3, Fgr, Gm5134, Fndc3b, Rpl18a, Marchf6, Tbc1d2b,
Traj23, Tiam1, Mapk3, Or5m3b, Eif4ebp2, Fgf20, Ttc4, Adss2, Zfp874a, Bcl2l11, Apoc2, Ino80b, Dpp6, Mfhas1, Slc6a17, Ighv5-8, M1ap, Thsd1, Slc25a22, Nom1, Bivm, Tnfrsf14, Mxd4, Ranbp1, Elavl1,
Abcg4, Hspa1a, Bcat1, Bmpr1a, Cdyl2, Whamm, Sap30, Map4k5, Rora, Arhgap23, Slc2a7, Gm28043, Trim14, Maoa, Wdsub1, Lig1, Sftpc, Mfap3l, Timm22, Cdc20, Nrm, Cdkal1, Ssr1, Aass, Nudcd2,
Spon1, Ttn, Tatdn3, Cpne7, Zc3h15, Gmps, Defb42, Npm1, Olfml2a, Rps5, Lrfn4, Gm16253, Samd9l, Gm7008, Ppan, Lcorl, Slc25a5, Grid2ip, Ercc2, Muc1, Pom121, Sigmar1, Snrpg, Psip1, Fbxw17,
Nacc2, Birc3, Timm23, Tnfrsf11b, Camkk1, Lpar5, Tox3, Shroom1, Gm10198, H2bl1, Slc5a2, Rnf10, Snupn, Tmem123, Yipf1, Asf1b, Colq, Sphk1, Lrp2, Gria1, Sp2, Proser1, Rbm25, Abhd17b, Or5h23,
Sirt1, Iglv1, Mfsd1, Ttc38, Pgm2l1, Crb1, Psd4, Mterf3, Smim33, Lgals7, Twnk, Olfr13, Trim80, Dcbld2, Mapk8ip2, Elovl4, Cps1, Tef, Exosc4, Prkar2a, Grm2, Cnbd2, Gpr107, Slpi, Kctd7,
Apoa1, Gm16503, Trip13, Kcnip4, Lgsn, Xrra1, Kars1, Ipo8, Baiap2, Isca1, 2010109A12Rik, BC106179, Blzf1, Hspbp1, Amer1, Ppl, Ubash3b, Fbxw25, Rtel1, Lonp1, Coa3, Ptges, Adck5, Bco1, Eps15,
Aamp, Cdc123, Pcdhgc3, Ccdc74a, Scyl3, Cxxc4, Gm21992, Nav1, Aqp8, Phka1, Runx3, Emc3, Ppargc1b, Pebp1, Dusp28, Ddx43, Numbl, Trim67, Bnip3l, Hsp90aa1, Desi2, Ppm1h, Ndufa6, Cmc2, D930020B18Rik,
Bms1, Gas7, Fabp9, Phactr4, Gsk3a, Anks1, Vax1, Yju2b, Ap1m1, Zfp385c, Gbp7, 1700069L16Rik, Ogfr, Gc, Esrrb, Hdac5, Rpl28, Cdnf, Gpatch11, Iglj3, Pld4, Sec24d, Ltb4r1, Mpz, Rhox13,
Aoc1l3, Mad2l2, Rab11b, Zfp568, Pi4k2a, Irak1bp1, Kdm1a, Tmem144, Cep350, Matr3, Cyb561d1, Ndufaf6, Slc50a1, Plekhd1, Oosp1, Slc8b1, Crnkl1, Prr13, Dap, Ifi209, Mapk4, Mmp15, Or2m12, Slc9a6, Fuca2,
Gm11168, Acvr1b, Zfp712, Rps16, Rab10, Lax1, Ctdspl2, Yy1, Dazap2, Zfp738, Serpinb9, Tsfm, Cox17, Traj22, Galnt1, Fastkd3, Dnai4, Cyfip1, Ptgs2, Wdr46, Utp14b, Cend1, St14, Cers6, Cimip2a,
Dbil5, Mis18a, Zfp850, Rpl34, Ttc41, Gapdhrt, Slc7a2, Tnfrsf23, Hhat, Rassf1, Wdr24, Odr4, Epb41l5, Csnk1g2, Bckdha, Syngr2, Tomm34, Smpd1, Msl1, Mier2, Ccdc17, Hbs1l, Prkch, Tm7sf3, Agpat3,
Popdc2, Pex7, Rnmt, Lsm8, Tnpo2, Ppp1r3e, Magix, Tec, Rad9a, Gimap7, Zfyve28, Ints13, Mia2, Ago1, Cstf3, Trip4, Or7a42, Prpf38a, Rbm45, Ints14, Ramac, Hibch, Polr2e, Pdia3, Cd300lf,
Adprs, Cd52, Ccdc97, Hacl2, Ndor1, Chp1, Tmx2, Brf2, Slc4a7, Gls2, Slco2b1, Zfp867, Ccdc88c, Mybbp1a, Hdgfl3, Cul9, Rigi, Ehbp1, Sh2b2, Psmc3ip, Fignl1, Gpc5, Pigu, Vdac3, Smtn,
Nampt, Slc25a53, Nipa2, H3-3a, Acvr1c, Zpbp, Nmi, Jmjd1c, Ntf5, Rpl23, Ttc33, Iws1, Ndufb10, Arl6ip5, Top3b, Osr2, Prob1, Lrrc57, Fsip2, Rexo1, Cpeb3, Tma7, Jade2, Tsku, Themis2,
Spata45, Lrrc42, Prcc, Rwdd1, Tbc1d20, Ppip5k1, Smarcc1, Eif3b, Psmb8, Dgkd, Spta1, Cep43, Six4, Surf2, Imp4, Or8b57, Tmem167b, Ovca2, Dsg2, Tpi1, Paxbp1, Rnf115, Garin1a, Gm26938, Cd19,
Per3, Arhgap30, Pdgfra, Ovol1, Or10d4c, Xpo6, Insm1, Trim30a, Cacna1e, Gm20441, Qrfpr, Golim4, Adam9, Ube2k, Agpat1, Lnpep, Mlh1, Zfp512, Lrrc73, Adgrg6, Aqp1, Hoxa3, Tmem71, Trmu, Sack1d,
Zfp959, Or1j11, Foxq1, Tex50, Slc22a19, Rnf130, Acp1, Ifnlr1, Pcdhgc4, Kcnk13, Mrps17, Chchd2, Atp23, Arhgef17, Garem1, Prkaa1, Ccdc116, Actn4, A230072I06Rik, Mtrr, Tlr9, Mbtd1, Pcyox1, E130114P18Rik, Wdfy1,
Sidt2, Apobec1, Drc3, Spata6, Socs1, Rpsa, Bag2, Gbp2b, Gm12258, Zfp58, Tmub2, Dld, Txk, Map1a, Thoc2l, Rbbp7, Mtpap, Stk10, St6galnac4, Ecpas, Carmil1, Cdc50a, Terf2, Cyp4f13, Abhd17a,
Orc1, Slc39a1, Cad, Gfap, Mpp4, Calcrl, Ttk, Vps25, Trp53i13, Als2, Nrl, Caskin2, Morc2a, Cdc14b, Ift172, Rcl1, Tnfrsf13c, Pcdh19, Traf7, Bhlhe22, Ccdc63, Hs1bp3, Mfsd8, Stk3, Sema6d,
Bcl6b, Necap1, Zfp560, Agbl4, Jmjd7, Guf1, Tra2a, Cstf1, Cog5, Ftcd, Exosc1, Pbxip1, Prickle2, Sec61a1, Tmem263, Aimp1, Map10, Mapre3, Atp5f1b, Vmn1r11, Rab18, Tet3, Cyp8b1, Trmt9b, Zkscan3,
Agbl5, Rhoj, Mafb, Cuedc2, Cryzl1, Nipsnap1, Ube3d, Atp1a4, Kit, Epb41l1, Cimip4, Scp2, Ugt2b34, Maea, Prph2, Ormdl1, Dffa, Polr1f, Dlg2, Pomc, Hmgn2, Grk6, Mrpl17, Ier2, Vwa5a,
Washc4, Tmem150c, Opa1, Lims1, Abhd12b, Adrm1, Plin2, Zfp775, Osbpl3, Bco2, Srm, Nudt18, Tas1r3, Lsm6, Atp8b1, Pirt, Acly, Mafa, Pdcd6, H2az1, Pgap1, Srf, Nxph3, Srrm2, Or8c10,
Otud4, Ppfia4, Lsm5, Pja2, Trabd, Cox6b1, Bcat2, Pip4k2b, Zfp609, Igkj4, Pik3cb, Marchf8, Tbc1d15, Ngdn, Fabp3, Lrrc56, G2e3, Amdhd2, Lcp2, Ifnar1, Gzmn, Areg, Farsa, Fbxl21, Ptpn6,
Lamb1, Ccdc82, B4galt4, Neil3, Cacna2d4, Rab2b, Opa3, Efnb2, Rbm41, Camk2n1, Ska3, Zfp628, Zfp87, Ube2i, Chmp2b, Tiprl, Agmo, Ahctf1, Tenm3, Phf8, Clic5, Fgf9, Tpmt, Stat5a, Rcn2,
Vmn1r90, Pomp, Dtymk, Rbm38, Bcan, Kiss1, Casp1, Skp1, Slc35e1, Smarcc2, Pdcd2, Gnmt, Rem1, Jup, Pcgf1, Rhoq, Apbb2, Eif4e1b, Ttc23, Add1, Fgfr1, Or5b102, Akt2, Inmt, Hddc2,
Ankrd33, Hycc1, Glt6d2, Angptl6, Kctd15, Hdgf, Lsm14b, Jarid2, Nfatc2ip, Ahcy, Ndufab1, Zfp263, E2f5, Ccn4, Usp12, Dpep2, Spink4, Smad5, Tspan1, Dgcr8, Tenm2, Nmt2, Nob1, Caln1, Ppp3r1,
Tmem177, Itpkb, Hdgfl2, Comtd1, Draxin, Spdye4b, Slc38a10, Aldh18a1, Hnrnpk, Zfp629, Cntf, Dennd4a, Zc3hav1l, Syt6, Mtmr3, Nid2, Slc12a5, Atp5mg, Slc25a38, Mall, Laptm4b, Fut4, Lingo1, Rom1, Mrrf,
Or8d1b, Bdh1, Pank1, Rab11fip1, 9430069I07Rik, Shox2, Atoh1, Zbtb3, Nrtn, Eif4a2, Snx3, Msto1, Sri, Cdkn2c, Ebf4, Atp2b1, Lrrc58, Carm1, Pigv, Dmwd, Or5t15, Megf9, Dcaf13, Tnfrsf9, Eprs1,
Zfp619, Nfkbid, Ifngr1, Ttc21b, Ubxn8, Snorc, Ilkap, Bcl9, Spryd3, Igsf11, 1810065E05Rik, Farp2, Qser1, Fance, Nap1l3, Hsf2bp, Dync2h1, Lztr1, Pde9a, Pygo2, Fastkd5, Mgat2, Zfp2, Vps13c, Tbx18,
Samd12, Plau, N4bp3, Lipt2, Fbxo31, Patl2, Rffl, Fam162b, Zbtb8a, Tubgcp3, Rilpl2, Triobp, Exoc3l4, Creb3l3, Wdfy2, Cldn5, Mapk7, Dixdc1, Edem1, Arpc1a, Mettl25b, Zfp975, Pax3, Plb1, Hcls1,
Ly6c2, Defb10, Mob3c, Tigd5, Mrps23, Plekhg1, Srd5a1, Rab21, Hmces, Tnfrsf1a, Heatr3, Six6, Mpnd, Mtm1, Cd151, Nt5dc1, Bhlha15, Zfr2, Pdzrn3, 4930523C07Rik, Cfap20, Mark2, Cyp2j12, Ift56, Uts2b,
Ccdc9, Phpt1, Dhx32, Mterf1b, Knl1, Sf3a1, H2-DMb2, Zfp407, Blvra, Pou2af3, Stard6, Cul5, Plekho2, Rnf125, Zdhhc13, Ddx39b, Ero1a, Aacs, Myg1, Nup205, Ap1ar, Magi2, Med18, Syne2, Anpep,
Hcfc1, 9130213A22Rik, Gna11, Klhl15, Btg3, Rec8, Usp34, Tmem215, Calhm6, Tcea3, Prkcsh, Tmem127, Keap1, Ncf2, Gnao1, Sprn, Cnksr3, Arc, Slc22a15, Septin6, Nutf2, Slc35a1, Npy6r, Chst13, Npnt,
Hoxb13, Tmem116, Dtd1, Mars2, Slc2a6, Thap11, Cdc23, Zc3h12c, Mrps35, Rps13, Mtco1, Cnbp, Oxsm, Rbck1, Aldoa, Lrrc25, Galnt7, Ninl, Golga4, Spns2, Cachd1, Pank4, Or2ag2b, Dusp8, Lrwd1,
Hnrnpll, Npsr1, Lyset, Csrp2, Gm3327, Tcerg1, Ighv2-7, Gm6871, Sergef, Klhl9, Ppa2, Akp3, Safb2, Hcn2, Cers4, Mnd1, Trim60, Gatad2b, Nrros, Pole3, Cdca7, Crppa, Nln, Mpo, Fam120c,
Uqcc2, Zfp532, Gpn2, Ogg1, Tlcd4, Psen2, Sec61b, Odf2l, Dhodh, Lgals4, Glmn, Or4x6, Adamts6, Letm2, Cav2, Klhl6, Rpl26, Rttn, Frmd4b, Fbxo17, Fbxl18, Uck1, Pla1a, Cdk17, Bcar3,
Ppp3cb, Lhx6, Prkag1, Crebl2, Antxr2, Srms, Cenpk, Idi1, Adh7, Arpp21, Sms, Plxna1, Bnc2, Ankrd48, Polr2b, Sdhaf2, Igkv13-85, Fsd1l, Nol8, Elobl, Ap2a1, Metap1d, Dpf3, Mroh7, Muc13,
Fbrs, Gstm6, Spg11, Pafah1b1, Shmt1, Sema4a, Rfx3, Sfr1, Slc5a5, Mlxipl, Cog3, Ccna2, Gsto2, Slco1b2, Cpap, Pck2, Ccnc, Taf6l, Gabpb1, Pin1, Fank1, Kdm7a, Satb1, Efhc1, Rprd2,
Spart, Bop1, Rfc3, Ano4, Sp4, Sfxn2, Fmnl2, Trmt10a, Rbm24, Cyp2j9, Rwdd4a, Aldh6a1, Qtrt2, Zfp747, Ca14, Abhd4, Zc3h4, Krt32, Gtf2e1, Dusp19, Fuom, Slc7a7, Slc6a20b, Slc4a8, Trim2,
Zfp983, Myo1h, Rrp8, Cplx3, Cacnb4, Ddt, Stxbp5, Arhgef40, Kcnh3, Tas2r138, Abcb5, Mipol1, Ankrd40, Mapkap1, Sh3bgr, Adh5, Rab36, Noxred1, Mief2, Taf4b, Tcf19, Pold1, Cdk1, Adk, Fbxl13,
Ccdc28b, Hcfc1r1, Erich1, Kctd3, P2ry10b, Gfpt1, Trmt10b, Zdhhc6, 3110021N24Rik, Abcc4, Tada3, Sh2d5, Snw1, Cdc27, Tial1, Chac2, Cep63, Adcy3, Myo5b, Usp30, Gm20695, Cnot9, Otop3, Arl14ep, Rbks,
Ndufs3, Rnh1, Pknox2, Mcf2l, Psmc4, Rbm4, Thada, Plekhm2, Mat2b, Or7g19, Dcp2, Utp6, Fam20a, Mus81, Fads1, Qpctl, Kat2b, Pigz, Ptp4a2, Smarcd3, Castor1, E030025P04Rik, Foxj3, Oas2, Zfp868,
Dnajc21, Usp29, 2900026A02Rik, Itga1, Ubxn1, Unc119, Ep300, Gm10801, Prkce, B4gat1, Ap1b1, Ripk4, Tsc2, Ppm1a, Ccl8, Brd9, Prune2, Dlx2, Txndc12, Myh11, Ncbp2as2, Rad51, Adam33, Mink1, Mkrn3,
Arsa, Ro60, Sec22c, Mettl18, Cstf2, Fam107b, Mindy1, C2, Ubxn2a, Aspa, Decr2, Mycn, Nradd, Csta2, N4bp2l2, Hfm1, Atat1, Mef2d, Snx1, Tcl1b2, Gm20458, Plin3, Or10p22, L3hypdh, Qrsl1,
Tjp2, Ttyh3, Cnih1, Gch1, Mycbp, Parp6, Nherf1, Nrip3, Snrpe, Nap1l4, Tcta, Lysmd1, Foxd2, Ctcf, Wbp2, Senp5, Rnf170, Slc39a10, Srxn1, Tmem125, Impact, Adck2, Tap2, Dnajc5, Raet1e,
Tma16, Etl4, Dnah5, Primpol, Dhx36, Hdac10, Fbxw8, 9230112D13Rik, Capn3, Yme1l1, Vps37a, Tmem87b, Zfp830, Srr, Zfp648, Atp5me, Abca17, Abhd11, Acp7, Defb29, Zbtb41, Itm2b, Camk2g, Gbp6, Cpeb4,
Kpna1, Dr1, Dtx3l, Nvl, Pla2g2c, Fbxw2, Psmg4, Nthl1, Cartpt, Arsg, Efcab9, Airim, Itpa, Fhip2b, Hus1, Mmp24, Cmah, Krcc1, Vwa3b, Lyrm4, Rbfox2, Tpd52l2, Trim44, Ark2c, Apc2,
Khdc4, Oas1b, Mettl6, Clstn3, Rb1, Ufd1, Zfp954, Gpr176, Hat1, Zdhhc3, Lratd2, Epb41l2, Arb2a, Reep2, Gm16485, Rps23rg1, Ptbp1, Or4c127, Hyal3, Ckmt1, Rad51d, Nmur2, Gpbp1l1, Mrps15, Nck2,
Ythdf3, Supt4a, Pex3, Napg, Eif3f, Tmem267, Mtmr6, Coq5, Glmp, Wnt10b, Wnt8a, Sema6c, Mzf1, Nfyb, Nup37, Sgip1, Lrch4, Rab35, En1, Tor1aip2, Polr1d, Vezt, Rps15, Gphn, Hagh,
Cul3, Crbn, Sfxn3, Wdr62, Champ1, Cspg5, Ptcd3, Plscr2, Mtnd2, Ubqln2, Traf3ip3, Vwc2l, Zfp7, Acot11, Srsf11, Ssx2ip, Gzf1, Arhgef4, Erbb3, Zdhhc11, Gstz1, Ugcg, Pou2f2, Cpa1, Sh3rf1,
Tubgcp5, Sdr42e1, Rapgef5, Rev1, Dbx1, Lrrc37, Hsf4, Sdad1, Lypd8, Kank1, Cys1, Rtl5, Gli3, Ssbp2, Hfe, Gga2, Sack1g, Srgn, Dcbld1, Mnat1, Tbcb, Csdc2, Arl9, Sctr, Mrps12,
Rtp2, Crebzf, Uckl1, Zfp442, Slc35h1, Elf3, Hpse, Avpi1, Arhgap10, Zdhhc20, Anapc15, Rab39a, Zfp169, Serpinf1, Cttnbp2, Retn, Hnrnpdl, Ctnnd1, Arfgap1, Fnd3c2, Tbc1d10a, Rtl8c, Dbt, Mast2, Pnrc1,
Lrrc78, BC049762, Pign, Ppm1k, Tmem184b, Timm21, Ric8a, Or1n1b, Tpm4, Otud3, Tubg1, Baz2b, Umad1, Wdr54, Asf1a, Eepd1, Kcnv1, Mitf, Stk38, Pet117, Tmem240, Fgd2, Mrm2, Ubc, Greb1,
Gmeb2, Eif2b4, Vcan, Tex261, Afg3l1, Dhcr7, Zfp84, Gtpbp2, Cebpzos, Gm14305, Rassf7, Snapin, Adcy7, Mb21d2, Deup1, Atp1b3, Skp2, Mrpl33, Egr3, Rad17, Sgsm2, Ndfip1, Pnkp, Ip6k1, Rhoc,
Rasgrf2, Ferry3, Kmt2e, Suclg2, Ctdsp2, Usp43, Krtap12-23, Dctn5, Irf2, Ntn4, Spns3, Zdhhc18, Stmn1, Or9m1, Dnase2a, Sap30l, Skida1, Dym, Klhl36, Ccpg1, Emc8, Acod1, Or8b40, Tcte2, 4930408O17Rik,
Ccdc86, Cfap77, Slc1a2, Ube2r2, Banf1, Casp3, C1qa, Cep70, Adamts15, Gm20390, Ppp4r1, Ca2, Cbr2, Grhl2, Zfp524, Cox7c, Ltv1, Pdlim3, Anxa3, Lyl1, Myo1e, Bbip1, Chac1, Rph3a, Fuca1,
Ube2c, Or56b35, Klhl5, Hc, Ssh1, Pram1, Emb, Or4c35, Smyd4, Tradd, Kcnj11, Impdh1, Gga3, Acbd7, Rtn4, Dph2, Ggcx, R3hdm1, Lrp1b, Styxl1, Igf2r, Zfp212, Stx2, Sdhaf4, Frg2f1,
E2f3, Aatf, Fhip1b, Qsox2, Drd1, Polr1a, Stk32b, Poc5, Txlna, Efemp2, Dvl1, Dop1b, Hmgn3, Acap2, Basp1, Cybc1, Col17a1, Erln, Lratd1, Wdr11, Nsun4, Pum2, Alkbh4, Tcirg1, Fras1,
Sin3b, Col6a4, Dtd2, Micos10, Map2k5, Oat, Edn3, Lgi4, Stx16, Pfn4, Spout1, Tnnt3, Garem2, Phf24, Utp4, Zfp518b, Slc61a1, Dlgap3, Dlgap4, Ldlrad3, Cdc16, Purg, Pcbp4, Nr1d2, Vps11,
Pdk2, Agfg1, Rnf8, Lamp3, Lama2, Arpc3, Cep250, Asl, Or2t44, Rnf121, 4932414N04Rik, Gspt2, Ccdc13, Cpz, Zfp90, Parl, Rac2, Tmem235, Mkx, Timd4, E2f7, St3gal5, Tpm2, Swsap1, Hcn4,
Clec1a, Slit3, Lyn, Gpkow, Atp11b, Zfp385a, Tmem219, Pskh1, Slc72a1, Ice2, Ndc80, Tcf7l2, Rasl11b, Arl4a, Ino80c, Ubtd1, Tctn1, Zfp446, Nat14, Lsamp, Bpgm, Hoxa7, Fez2, Dach1, Pmch,
Zfpl1, Rbmx, Renbp, Donson, Pofut4, 4933430I17Rik, Chuk, Tuba1c, Msi2, Ccdc186, Tmprss11b, Spaca7, Arpc4, Rab11fip2, Pbx2, Ugt1a5, Cenpw, Ptdss2, Ciao1, Insr, Nop2, Alkbh7, Erlin2, Cage1, Or10ag54,
Adcy6, Hoxc10, Ndnf, Gatb, Sirpa, Slamf7, Srgap3, Tnfrsf22, Cyp2s1, Nrep, Creb3l2, Prrc2c, Pla2g12a, Drc1, Tgif1, Ahcyl2, Frmd4a, Rtcb, Vmn2r17, Tmem126a, Cadps2, Golga1, Gtpbp10, Zap70, Osbpl9,
Fyn, Ccdc61, Fbxw5, Comt, Cep95, Cog7, Nckap5, Trappc9, Nupr1, Frem1, Abtb2, Trim23, Zfp184, Tfdp2, Fam98b, Calm3, Mydgf, Ctxnd1, Map2k1, Spn, Arcn1, Slc9b2, Tmem43, Nrxn3, Umod,
4833439L19Rik, Skap2, Dpysl3, Lif, Or6c216, Dpysl5, Cdh24, Traj30, Lrba, Nufip1, Bok, Zbtb22, Fbxl5, Cds2, Pdcd4, Rab40c, Tardbp, Sec14l1, Cdipt, Cr1l, Syce2, St7, Arap1, Lin52, Med4,
Osbpl2, Tsnax, Ifi27l2b, Pdss1, Gm5447, Ddx31, Tmprss7, Azin2, Mrpl39, Eif2s2, Rad54l2, Duox1, Stambp, Rps3, Kiaa1522, Sf3b1, Fzd1, Plcb1, Thbs1, Phip, Krtap10-25, Zfp945, Atg3, Terf2ip, Rpl37a,
Aadacl4, Mrpl38, Pde4a, Erbb4, Pno1, Cpa2, Cyp27a1, Anapc5, Id1, Dedd, Parp12, Rpl6, Enc1, Pclaf, S1pr1, Dennd2c, Commd6, Bmp3, Zfp768, Rps17, Rrp15, Tmem204, Ighv2-4, Epcam, Gtf2h4,
Foxb2, Enoph1, Rufy2, Fabp12, Pigh, H2-T23, Hivep3, Clk4, Pprc1, Pcdh1, Trim16, Pcsk2, Isy1, Plcg1, Ripply3, Zc3hc1, Hspb3, Apba2, Hmgcl, Med6, Mif4gd, Drg1, Serpina16, Resp18, Sfpq,
Tyw1, Etaa1, Arrdc3, Slc22a21, Cd37, Fdft1, Arsk, Anxa4, Zscan26, Med14, Lrch2, Lrrc7, Mutyh, Cracd, Atic, Faap100, Dapp1, Ftl1-ps1, Esyt2, Zfp507, Tfpi, Fer1l5, Rhbdd3, Acadm, Cop1,
Cgrrf1, Ptpn4, Nras, Zfp352, Robo1, Nsun5, Cmklr1, B3gat3, Ets1, Ercc6, Ptma, Clpp, Sp140l2, Nrk, Pelp1, Or2h1, Spsb3, Atad2b, Mtres1, Mtmr10, Lyrm7, Igfbp1, Mea1, Entpd1, Xndc1,
Esr1, Swap70, Zfp943, Ccdc6, Mtnd4, Daam1, Fsip2l, Kank2, Amn1, Atp13a3, Bod1l, Ldlr, Pnpla2, Agl, Pmf1, Bnip2, Rnf7, Rcor3, Phlda2, St8sia2, Vps50, Dcaf12l1, Man1c1, Stn1, Hnrnpu,
Slc49a4, Hint2, Scarb1, Smim13, Sh3bgrl2, Il10, Fbxw7, Sf3b3, Iffo2, Rps20, Cdt1, Trit1, 2900092C05Rik, Hk2, Recql, Kcnab2, Tmbim4, Uchl1, Csnk2a2ip, Cyth3, Park7, Axin2, Dpf1, Or5k1, Chrna9,
Ppp1r16a, Rmnd1, Yipf5, Tpk1, Aatk, P4ha2, Stat3, Mrpl20, Arl2, Cwf19l2, S100a13, Pjvk, Tmem248, St8sia6, Flna, Cct2, Dnah14, Or5p55, Gpr155, Klhdc10, Vmn1r46, Dnmt1, BC024978, Krt15, Zfp655,
Polr2a, Robo3, Gm1979, Stx5a, Armc7, Tpp2, Gbp8, Zfp300, Msh4, Dppa4, Atf7, Cfd, Rint1, Rpf1, Ganab, Pnkd, Ttc34, A130057D12Rik, Agbl2, Mybpc1, Dync1i2, Lcor, Tmem33, Srsf4, Tmem229b,
Spag4, Wdr25, Tuba1b, Lrrc8d, Fgd4, Sec22b, 9430015G10Rik, Tnni3k, Lck, Slc60a1, Hs3st4, Strada, Arfrp1, Naa38, Crocc, Hrob, Tasl2, Hook1, Cenpc1, Odc1, Serhl, Kcnh1, Prkca, Tfcp2, Bphl,
Acadvl, Spns1, Aamdc, Snta1, Mbd4, Med1, Mmaa, Gapt, Pheta2, Ttll10, Rsrp1, Clmp, Lman1l, Klf15, Tgfb1i1, Oxr1, Arpc2, Slc35b2, Oprm1, Dnph1, Hic2, Nphs1, Or1l8, Atp2a2, Tpcn1,
Gna15, Bola1, Ankrd17, Dnaaf3, Fcmr, Tmem222, Echdc1, Dph5, Rrp9, Tsen34, Polr1h, Ippk, Arfgef3, Brd2, Lrfn2, Vamp1, Ptpra, Gal, G0s2, Haus6, Usp37, Catsper2, Htatsf1, Rpl27a, Plcd4,
Zbp1, Mettl27, E2f2, Uxt, Itga3, Smpd3, Egfem1, Bzw1, Ccdc141, Krtap10-34, Fam220a, Uqcrb, Cers5, Nup188, Trp53i11, Il17b, Ccdc162, Mrpl52, Lrpprc, Tmem132a, Ppm1m, Il11ra1, Gm21836, Abcd4, Or10ak13,
Ash2l, Ift46, Il5ra, Ube4a, Immp2l, Ak2, Tmem243, Cyp4f40, Kat5, Scnm1, Trim54, Hyls1, Slu7, Marchf9, Rbpms, Rfpl4, Sh2b1, Liat1, Sertad4, Tlr12, Atp6v1b2, Cyp1b1, Ppp1r3g, Cldn11, Naip6,
Rnpc3, Tmem196, Pex13, Lrrc15, Antkmt, Mmd2, Mef2c, Lhx3, Rbm17, Eno1, Myb, Prss48, Lrrc28, Hemk2, Rps8, Atg16l2, Naa50, Syt14, Vmn2r83, Klhl42, Ifitm6, Syngap1, Slc3a2, Timcc, Arfip2,
Jag2, Lemd1, Fcamr, Slx4, Zfp383, H2bc9, Tsen15, Uba2, Gsto1, Sfxn4, Zfp414, Trim15, Cyp2d26, Entrep3, Lpin2, Hmgcr, Styk1, Amph, Aym1, Eef1akmt3, Adh6a, Cmya5, Usp42, Gm20604, Ythdc1,
Tapt1, Snrpa, Adgrg5, Chd7, Kctd9, Tfb1m, Galnt6, Gigyf2, Nkg7, Efhd2, Gcc1, Rfxap, Lama1, Fcrla, Ttc9b, Pqbp1, Nlrp3, Twf1, Gls, Nop9, Ghdc, Zfp574, Dok7, Fam72a, Igkv10-96,
Guca1a, Wars1, Trappc2l, Rpl41, Csgalnact2, Rpl10, Cdan1, Sinhcaf, Rapgef4, Nsmce2, Hmgb1, Acyp1, 9930111J21Rik2, Atp1a1, Galk1, Ncf4, Gpsm2, Rundc3a, Skap1, Slc2a3, Dnaaf1, Gpbp1, Or10j2, Ddah2, Ttc29,
Ptprj, Atf6, Gm20532, Ece1, Traj24, Gm27021, Tns1, Pstk, Rnf216, Dusp16, Rhbdl2, Mgst3, Ube2m, Prop1, Slc35c1, Cdc14a, Crb3, Rasal3, Tcf15, Guca1b, Polr1b, Dnase1, Arhgap45, Dpcd, Grp,
Cblc, Esco1, A830005F24Rik, Sem1, Lrrc4b, Dhcr24, Il6ra, Shmt2, Ndufaf4, Wbp1l, Pak6, Cibar1, Phf12, Atg16l1, Mpv17l2, Magohb, Msantd2, Otub2, Alg9, Aasdhppt, Cgref1, Lrp4, Tmem121, Slc35e3, Klhl26,
Macroh2a1, Eef1b2, Ush2a, Lsm10, Cdc26, Ubl5, Mtbp, Il17rd, P4htm, Carinh, Cand1, Gabrr2, Or4c10, Clec12b, Igsf8, Or8b38, BC016579, Pigs, Ttc13, Otoa, Ppp1r13b, Cul1, Gbx2, Eid2, Gucy2e,
Msh3, Hesx1, Ctr9, Rtf1, Cplx2, 1810049J17Rik, Ntrk2, Dcph1, Slc25a32, Paxx, Gucy2d, Dennd4c, Prss37, Rsbn1l, Apcs, Mob3b, Cnr2, B230104I21Rik, Faap24, Zc3h18, Cfap20dc, Sptb, Ptpru, Ifitm7, Gsdma2,
Nop56, Tax1bp1, Depdc1a, Ppp3ca, Ntf3, Cep72, Stmn4, Lyrm1, Lhfpl3, Golt1b, Zfp536, Hck, Ints3, Tor4a, Patz1, Mrpl42, Mastl, Cirsr, Thap12, Trem1, Timm13, Tdh, Fhad1, Ppef2, Lrrc61,
Qsox1, Med12, Homez, Enpep, Dtnb, Klhl10, Tfam, Clip1, Ppfibp2, Efcab3, Fzd7, Cadm2, Prdx2, Zbed6, Lypla2, Pkd1l3, Fbxw4, Zfp462, Ccdc34, Rtn3, Mex3a, Cct5, Dennd1b, Nhp2, Gclm,
Bcas1, 1700025C18Rik, Aplf, Ptp4a3, Braf, Htra1, Spats2l, Senp3, Gaa, Speer4e2, Gins1, Riiad1, D630011A20Rik, Pcnx4, Mreg, Ndufa11, Dhx34, Scaf1, Cnot8, Slc35e2, Gm10382, Cox15, Gpr137b, Gnptab, Or2k2,
Ssh2, Acy1, Atp5mc2, Lrrc8a, Rad51ap2, Eif3h, Or3a10, Alpi, Tbrg1, Mdh1, Prss2, Clic4, Mmp19, Rpl12, Scamp5, Ern1, Bcor, Hif1an, Hs3st3a1, Filip1l, Tepsin, Amotl2, Fam167b, Copg2, Prkaca,
Katnip, Tmem68, Vps29, Cfap44, Wsb2, Cyrib, Sec31b, Tyw2, Parp9, Isoc2a, Rs1, Lca5, Ddost, Commd9, Eif3l, Ykt6, Nipsnap2, Fbxl14, Ccdc125, Prr14, Oxa1l, Ldaf1, Septin12, Kpna3, Kat7,
Bcl2l12, Bmp8a, Efcab7, Tbl1xr1, Ccni, Krtcap2, Slc26a8, Pxmp2, Foxp1, Slc19a2, Manba, H2ac8, Zwint, Gm43720, Ndufa8, Fgg, Ccdc178, Lrpap1, Gm20422, Polk, Apol11b, Cep164, Ism2, Kynu, Bckdk,
Tesmin, Jpt2, Arhgef16, Wscd2, Cubn, Mical3, AY074887, Agps, Mtnd1, Mlycd, Trim28, Cfap206, Abce1, Sars1, Prdm15, Dhx29, Ak5, Invs, Rab6a, Mtmr4, Dusp13, Mep1a, Slc52a3, Or13n4, Dennd5a,
Sspo, Cngb3, Adra1d, Coro1c, Gm28047, Atf5, Aida, Scai, Or7a36, Cbfb, Grm7, Tk2, Ptpdc1, Pi4kb, Lhpp, Dcaf1, Sel1l, Dlc1, Ccdc73, Mt2, Hsf3, Dzip3, Gm10643, Or4c31, Kbtbd8,
Slco5a1, Lalba, Mks1, Ddx55, Smarcad1, Gpr132, Vmn1r84, Lrrc74b, Clcn3, Ascl3, H1f10, Scfd1, Slc35b4, Csnk1g3, Gbf1, Cela2a, Arrdc2, Vmn1r194, Zfp119b, Akap10, Fgf11, Rpl27, Zfp661, Alg8, Or2d4,
Lrguk, Meis1, Rif1, B3gnt3, Cers1, Heph, Rptn, Spink1, Rai2, Tent5a, Ogdhl, Pmm2, Exoc8, Brd8dc, Zfp189, Lap3, Fzd6, Setd5, Glod4, Spsb4, Anapc10, Bsg, Agap1, Nek4, Rpl37,
Ostf1, Gm12689, Capn1, R3hdm2, Mrpl15, Tex2, Mas1, Maged1, Lrit1, Amhr2, Cd69, Lman2, Clint1, Fam184a, Trappc2b, Gtpbp3, Nlrx1, Rbx1, Vmp1, Dlg1, Anapc2, Sntb1, Dner, Or2y14, Cp,
Pabir1, Asph, Map3k3, Med10, Trim68, Glb1l, Zfp384, Mobp, Myo7a, Nudcd3, Synj2, Ccnd2, Pabpn1, Phkg1, Rsph3b, Ndufaf5, Bambi, Il15ra, Alcam, Gstm3, Eif3m, Stxbp4, Mvd, Mcfd2, Cdc42ep3,
H60c, Septin2, Nudc, Frmd5, Eif4enif1, Uhrf1, Gps1, Myl2, Rapgef1, Rfx7, Cep97, Prpf4b, Cyld, Wdr75, LTO1, F2rl2, Rapgef3, Cdhr1, Mrps18a, Slc18a1, Rad50, Ybx3, Phb1, Rsph9, Rhob,
Ankle1, Gxylt1, Vmn1r228, Zfp593, Tmem80, AU041133, Stk40, Cxcl16, Rgs14, Ffar4, Trim17, Galnt13, Thoc1, Rbm12b1, Pisd, Six1, Slc30a1, Psmd4, Stc2, Inpp5j, Ywhah, Dnajb9, Prkcd, Arhgap42, Snn,
Suco, Pced1a, Rpl15, Tmem260, Stat6, Wwox, Foxn3, Pdcd1, Intu, Ppt2, Gm28036, Taf11, Plaat3, Haspin, Amacr, Pgbd1, Pvr, Polr3a, Macir, Rbm43, Slc7a1, Pafah1b2, Pus3, Cct8, Snap47,
Acp5, Ntrk1, Dock6, Ints5, Wdr59, Crispld2, Dcun1d3, Xkr8, Cntnap2, Trim3, Shkbp1, Pcnp, Aqp6, Mrtfa, Gm42791, Ier3, Tmem107, Tmem94, Plcl2, Myh6, Srl, Impa1, Them5, F8, Ppcdc,
Dgkg, Tpsg1, Nxt2, Sgtb, Amy2a1, Exosc3, Vma21, Nop10, Atg5, H1f6, Trmt1l, Ihh, B3gat2, Hsd17b13, Tcp11l2, Slc15a3, Kdsr, Smox, Upp1, Cdk14, Ifnab, Pygl, Or10ak8, Cd82, Atrx,
Mphosph9, Gsdmd, Or4a79, Pax5, Msantd1, Rnf43, Rrp1, Phox2b, Rxylt1, Krtap19-4, Sugp2, Rpgrip1, Hnrnpab, Or5b105, Aspdh, Gng11, Ahi1, Gorab, Crls1, Gm4131, Slc14a1, Nat8f2, Vmn1r212, Hsbp1, Cep83,
Ap1s1, Mob4, Maff, Msx3, Cd2, Creld1, Rrm1, Trp53bp2, Tmem39a, Nhlrc3, Atp2c2, Zmynd12, Myzap, Fgf4, Oas3, Asb1, Lrp1, Rpp14, Muc3a, Mrpl18, Tubb4b, Shf, Zfp715, Ldhb, Gucy2f,
Mrpl27, Nipbl, Sucla2, Bend5, Tomm20, Zmynd11, Cenpf, Pcdhgb7, Chchd7, Calcr, Nipsnap3b, Rasgrp4, Mboat7, Vsig10, Gna12, A930003A15Rik, Hnrnpa1, Arl6ip1, Tmppe, Got1, 1810024B03Rik, Ints6l, Wdr81, Ccm2, Gramd1b,
Gabpb2, Golga3, Zfp260, Tab3, RP23-233O1.1, Spata3, Card19, Rnf214, Zfand6, Xlr3a, Thbd, Ank, Ccdc137, Slamf9, Nsdhl, Ddx21, Hyal1, Yod1, Kifap3, Trnp1, Zfp141, Ifi27l2a, Ifrd1, Sult2b1, Uqcr10,
Bbs10, Celf1, Cd274, Fat1, Supt5, Sec11a, Taf5, Atf2, Slc38a7, Rps4x, Arg2, Acer3, Xrcc6, Zdhhc22, H1f4, Lsm12, Atg101, Hacd3, Nfia, Hira, Sdc4, Exosc7, Aarsd1, Mrpl10, Sft2d1,
C1qtnf1, Igfbp4, Per2, Ccr7, Nono, Zfp938, Zfp219, Gk5, Ip6k2, Zcchc4, Ankrd13d, Gpr62, Them4, Ms4a1, Zkscan17, Rpap3, Nudt3, Zfp703, Nedd4l, Zfp3, Bloc1s6, Nup107, Zfp526, Hoxd10, Baiap3,
Tmem128, Heatr5a, Otx1, Ranbp3, Smim3, Akr1e1, Pcsk9, Lnx1, Nisch, Wdr64, Ngly1, Zscan20, Plekhg6, Or6y1, Hnrnph3, Rps2, Cand2, Teddm1b, Pou1f1, Xtbd1, Slc9a8, Mtss2, Gtpbp1, Mrpl46, Olfm1,
Pcm1, Naxe, Lrrc4c, Ndufs4, Muc4, Ppp4r4, Sir2l1, Cnpy3, Degs1, Zxdc, Gstcd, D3Ertd751e, Paqr8, Csrnp1, Usp40, Cnot7, Chchd3, Hs3st5, Myl12b, Znrf2, Ranbp10, Syn3, Eef2k, Zcchc17, Gm20449,
Rps6kb2, Gstt3, Usp45, Zfp521, Selenoh, Gpc2, Eif2a, Ankrd35, Mettl8, Pigw, Rab5c, Inpp1, Cdk16, M6pr, Tmem154, Atp2a3, Plekhg5, Tent2, Txndc5, Nme9, Rprd1a, Sco2, Harbi1, Zfp386, Btbd9,
Kmt2d, Tpst1, Hpca, Traj13, C2cd4c, Map2k2, BC035044, Trmt61a, Med13, Nudt19, Tapbp, Dctn2, Cetn4, Tatdn2, Cby1, Lrig1, Calm2, Vmn1r67, Gid4, Strip1, Klhl7, Pdpk1, Trappc3, Lonp2, Chtf18,
Hacd2, Lama5, Gimd1, Dennd2d, Gcat, Ogfod1, Egflam, Mok, Hdlbp, Mrps22, Il16, Cldn23, Cog4, Ube2v1, Eri1, Stk25, Cd180, Znrf3, Senp1, 5730522E02Rik, Ascc2, Cmtm3, Tasor2, Mx2, Gm14393

Transcription factor: Prdm1 (PR domain containing 1, with ZNF domain)
